# pyrimidine nucleobase catabolic process

Organism: Sus scrofa
Source: Gene Ontology annotations
Aspect: biological process
Evidence codes: IBA biological aspect of ancestor; IEA electronic annotation

The chemical reactions and pathways resulting in the breakdown of pyrimidine nucleobases, 1,3-diazine, organic nitrogenous bases.

Genes annotated directly (2):
- DPYD (dihydropyrimidine dehydrogenase): involved in, IEA
- DPYS (dihydropyrimidinase): involved in, IBA; IEA

Shown not to apply (2):
- DPYSL5 (dihydropyrimidinase like 5): involved in, IBA
- DPYSL4 (dihydropyrimidinase like 4): involved in, IBA

Further genes annotated to more specific terms (1):
ALDH6A1

Identifier: GO:0006208
Synonyms: pyrimidine base breakdown; pyrimidine base catabolic process; pyrimidine base catabolism; pyrimidine base degradation
Parent terms: is a pyrimidine nucleobase metabolic process; is a nucleobase catabolic process; is a pyrimidine-containing compound catabolic process
Child terms with annotated genes: thymine catabolic process (2); uracil catabolic process (2)
